Disease: autosomal recessive woolly hair 3
Species: Homo sapiens
Database: Rat Genome Database disease ontology annotations
Description: A familial woolly hair syndrome that has material basis in homozygous or compound heterozygous mutation in the KRT24 gene on chromosome 17q21.2.
Identifier: DOID:0111574
Synonyms: ARWH3; WOOLLY HAIR, AUTOSOMAL RECESSIVE 3, WITH HYPOTRICHOSIS
Parent terms: is a hypotrichosis; is a Autosomal Recessive Woolly Hair
Evidence codes: IAGP association of genotype and phenotype

Genes annotated directly (1):
- KRT25 (keratin 25): IAGP from ClinVar; IAGP from OMIM; IAGP from ClinVar PMID:26902920; 1 more
